dysgerminoma
Xenopus tropicalis, Alliance of Genome Resources disease annotations

A germ cell cancer that derives from cells that give rise to egg cells.

Identifier: DOID:4441
Synonyms: disgerminoma; disgerminomas; dysgerminomas
Parent terms: is a ovarian cancer; is a germinoma
Evidence codes: IEA electronic annotation

Associated genes (8):
- inha (inhibin subunit alpha): marker via orthology, IEA based on INHA (Hsa)
- pou5f3 (POU class 5 homeobox 3, gene 1): marker via orthology, IEA based on POU5F1 (Hsa)
- pou5f3.2 (POU class 5 homeobox 3, gene 2): marker via orthology, IEA based on POU5F1 (Hsa)
- kit (KIT proto-oncogene receptor tyrosine kinase): implicated via orthology, IEA based on KIT (Hsa)
- fgfr2 (fibroblast growth factor receptor 2): implicated via orthology, IEA based on FGFR2 (Hsa)
- pou5f3.3 (POU class 5 homeobox 3, gene 3): marker via orthology, IEA based on POU5F1 (Hsa)
- st14 (suppression of tumorigenicity 14): marker via orthology, IEA based on ST14 (Hsa)
- amhr2 (anti-Mullerian hormone receptor type II): marker via orthology, IEA based on AMHR2 (Hsa)
